Kinase: CDK15 (cyclin dependent kinase 15)
Organism: Homo sapiens
Source: KEA3, HIPPIE library
Content: binding partners from HIPPIE

Interacting proteins (98):
EVPL CALML3 NDRG2 NOP58 PDCL KLK7 SERPINA3 ATAD3B JUP DSP CRYBG1 ORM1 AFF4 SERPINB3 PLA2G4E FCHSD1 TJP2 A2ML1 IVL NDRG1 CDK2 S100A7A S100A7 TREX2 COXFA4
IQGAP1 FKBP5 TRIM29 PYCARD CPA4 IL36RN IGKC SERPINB1 CAPG ARHGAP1 SERPINB7 CDK9 ANKRD22 HAL SERPINB5 HEXIM1 IL18 LTF SERPINB8 RBM14 SERPINB4 ENDOU EPS8L1 KLK10 CCT6B
DNMT3B CRABP2 POF1B C3 IGHG2 UGT1A9 TGM1 ALDH1A3 SDR16C5 HMOX1 IGHG1 AKR1B10 TYMP MACROH2A1 SULT2B1 CDK15 ACP3 CDK18 EPPK1 IL1R1 CCT2 PPL PSME1 CALML5 TGM3
PSME2 HSP90AA1 STAT3 TMEM40 HMGCS1 CDC37 ME1 ZNF185 ANXA8L1 HSP90AB1 TRIM25 IL36G FGG ACP7 RAB25 SYNC PKP3 LARP7 MARK2 SBSN ROCK1 RNASE7 CCT4
